# type I transforming growth factor beta receptor binding

Organism: Danio rerio
Source: Gene Ontology annotations
Aspect: molecular function
Evidence codes: IBA biological aspect of ancestor

Binding to a type I transforming growth factor beta receptor.

Genes annotated directly (1):
- tgfbr2l (transforming growth factor beta receptor-like): enables, IBA

Identifier: GO:0034713
Synonyms: TGF-beta type I binding; transforming growth factor beta receptor type I binding; type I TGF-beta binding
Parent terms: is a transforming growth factor beta receptor binding
